# UAUUGCU

Organism: Rattus norvegicus
Source: miEAA, miRBase Seed family mature

microRNAs (1):
rno-miR-137-3p
